# secretory granule organization

Organism: Homo sapiens
Source: Harmonizome dataset GO Biological Process Annotations 2025
Set type: biological process
Association: gene-biological process associations from curated gene annotations
Measurement: association by literature curation

A process that is carried out at the cellular level which results in the assembly, arrangement of constituent parts, or disassembly of a secretory granule. A secretory granule is a small subcellular vesicle, surrounded by a membrane, that is formed from the Golgi apparatus and contains a highly concentrated protein destined for secretion. (Gene Ontology, GO_0033363)

Genes (27):
- ABCA1 (ATP binding cassette subfamily A member 1)
- AP1B1 (adaptor related protein complex 1 subunit beta 1)
- AP1G1 (adaptor related protein complex 1 subunit gamma 1)
- AP1M1 (adaptor related protein complex 1 subunit mu 1)
- AP1S1 (adaptor related protein complex 1 subunit sigma 1)
- AP1S2 (adaptor related protein complex 1 subunit sigma 2)
- AP1S3 (adaptor related protein complex 1 subunit sigma 3)
- AP3B1 (adaptor related protein complex 3 subunit beta 1)
- AP3D1 (adaptor related protein complex 3 subunit delta 1)
- AP3M1 (adaptor related protein complex 3 subunit mu 1)
- AP3S1 (adaptor related protein complex 3 subunit sigma 1)
- AP3S2 (adaptor related protein complex 3 subunit sigma 2)
- BLOC1S1 (biogenesis of lysosomal organelles complex 1 subunit 1)
- BLOC1S2 (biogenesis of lysosomal organelles complex 1 subunit 2)
- BLOC1S3 (biogenesis of lysosomal organelles complex 1 subunit 3)
- DTNBP1 (dystrobrevin binding protein 1)
- F2R (coagulation factor II thrombin receptor)
- F2RL3 (F2R like thrombin or trypsin receptor 3)
- HPS1 (HPS1 biogenesis of lysosomal organelles complex 3 subunit 1)
- HPS3 (HPS3 biogenesis of lysosomal organelles complex 2 subunit 1)
- HPS4 (HPS4 biogenesis of lysosomal organelles complex 3 subunit 2)
- HPS5 (HPS5 biogenesis of lysosomal organelles complex 2 subunit 2)
- HPS6 (HPS6 biogenesis of lysosomal organelles complex 2 subunit 3)
- LYST (lysosomal trafficking regulator)
- SLC35D3 (solute carrier family 35 member D3)
- SRGN (serglycin)
- VPS33B (VPS33B late endosome and lysosome associated)

Link: http://amigo.geneontology.org/amigo/term/GO:0033363
